Organism: Homo sapiens
Source: Harmonizome dataset DISEASES Experimental Gene-Disease Association Evidence Scores
Set type: disease
Association: gene-disease associations by integrating evidence from experimental studies
Measurement: genetic association by data aggregation from genome-wide association and other genetic association studies

Genes (12):
- EMSY (EMSY transcriptional repressor, BRCA2 interacting)
- SLC25A46 (solute carrier family 25 member 46)
- ENTPD6 (ectonucleoside triphosphate diphosphohydrolase 6)
- IL2 (interleukin 2)
- CLEC16A (C-type lectin domain containing 16A)
- EPS15 (epidermal growth factor receptor pathway substrate 15)
- GLI3 (GLI family zinc finger 3)
- DNAH5 (dynein axonemal heavy chain 5)
- TMEM108 (transmembrane protein 108)
- CROCC (ciliary rootlet coiled-coil, rootletin)
- TSLP (thymic stromal lymphopoietin)
- ABL2 (ABL proto-oncogene 2, non-receptor tyrosine kinase)

Gene set: rhinitis
A upper respiratory infectious disease which involves irritation and inflammation of the mucous membrane of the nose due to viruses, bacteria or irritants. The inflammation results in generation of excessive amounts of mucus leading to runny nose, as well as nasal congestion and post-nasal drip. (Human Disease Ontology, DOID_4483)
